Organism: Homo sapiens
Source: Human Phenotype Ontology gene annotations

Genes with this phenotype in their diseases (7):
- ACTL7A (actin like 7A): spermatogenic failure 86 (OMIM:620499, 2/2)
- ARMC2 (armadillo repeat containing 2): spermatogenic failure 38 (OMIM:618433)
- CATSPER2 (cation channel sperm associated 2): Deafness-Infertility Syndrome (OMIM:611102, 3/3)
- CYLC1 (cylicin 1): X-linked spermatogenic failure 8 (OMIM:301119, 2/2)
- FBXO43 (F-box protein 43): spermatogenic failure 64 (OMIM:619696, 2/2)
- GBA2 (glucosylceramidase beta 2): Autosomal recessive spastic paraplegia type 46 (ORPHA:320391, occasional)
- STRC (stereocilin): Deafness-Infertility Syndrome (OMIM:611102, 3/3)

Further genes annotated to more specific terms (28):
- ACR (acrosin)
- ACTL9 (actin like 9)
- AURKC (aurora kinase C)
- BRDT (bromodomain testis associated)
- CATIP (ciliogenesis associated TTC17 interacting protein)
- CATSPERT (catsper channel auxiliary subunit tau)
- CCDC62 (coiled-coil domain containing 62)
- CCIN (calicin)
- CEP112 (centrosomal protein 112)
- CFAP206 (cilia and flagella associated protein 206)
- CFAP69 (cilia and flagella associated protein 69)
- CFAP70 (cilia and flagella associated protein 70)
- CFAP91 (cilia and flagella associated protein 91)
- CT55 (cancer/testis antigen 55)
- DNAH17 (dynein axonemal heavy chain 17)
- DPY19L2 (dpy-19 like 2)
- GGN (gametogenetin)
- IQCN (IQ motif containing N)
- NUP210L (nucleoporin 210 like)
- PMFBP1 (polyamine modulated factor 1 binding protein 1)
- SPACA1 (sperm acrosome associated 1)
- SPATA16 (spermatogenesis associated 16)
- SUN5 (Sad1 and UNC84 domain containing 5)
- TEKT3 (tektin 3)
- TSGA10 (testis specific 10)
- TTC29 (tetratricopeptide repeat domain 29)
- USP26 (ubiquitin specific peptidase 26)
- ZPBP (zona pellucida binding protein)

Phenotype: Abnormal sperm head morphology
A structural abnormality of the sperm head.
Identifier: HP:0012865
Synonyms: Sperm head anomaly
Parent terms: is a Abnormal sperm morphology
Child terms with annotated genes: Globozoospermia (9); Acephalic spermatozoa (7); Macrozoospermia (3); Decreased acrosin in sperm head (1); Microcephalic sperm head (5); Tapered sperm head (9); Acrosomal hypoplasia (2); Ruffled acrosome (2)
